# positive regulation of follicle-stimulating hormone secretion

Organism: Gallus gallus
Source: Gene Ontology annotations
Aspect: biological process
Evidence codes: IEA electronic annotation; IEP expression pattern; ISS sequence or structural similarity

Any process that activates or increases the frequency, rate or extent of the regulated release of follicle-stimulating hormone.

Genes annotated directly (2):
- TGFB1 (transforming growth factor beta 1): involved in, IEP PMID:15269104
- INHBB (inhibin beta B subunit): involved in, ISS; IEA

Identifier: GO:0046881
Synonyms: positive regulation of follicle stimulating hormone secretion; up regulation of follicle-stimulating hormone secretion; up-regulation of follicle-stimulating hormone secretion; upregulation of follicle-stimulating hormone secretion
Parent terms: is a positive regulation of gonadotropin secretion; is a regulation of follicle-stimulating hormone secretion
Regulates: positively regulates follicle-stimulating hormone secretion
